GO Molecular Function 2026
Organism: Homo sapiens
Source: Enrichr
Each entry lists genes annotated to a Gene Ontology molecular function.

Dolichyl-diphosphooligosaccharide-protein Glycotransferase Activity (GO:0004579): OSTC, RPN1, RPN2, STT3A, STT3B
Dopamine Neurotransmitter Receptor Activity (GO:0004952): DRD1, DRD2, DRD3, DRD4, DRD5
Fatty-acyl-CoA Synthase Activity (GO:0004321): ACSM1, ACSM2A, ACSM2B, ACSM3, ACSM4, ACSM5, ACSM6
Double-stranded RNA Adenosine Deaminase Activity (GO:0003726): ADAD1, ADAD2, ADAR, ADARB1, ADARB2
Double-stranded Methylated DNA Binding (GO:0010385): EGR1, MACROH2A1, MBD1, MECP2, WT1, ZNF445
Broad Specificity Oxidative DNA Demethylase Activity (GO:0035516): ALKBH1, ALKBH2, ALKBH3, ALKBH4, FTO
Immunoglobulin Receptor Binding (GO:0034987): ADAM15, ADAM28, ADAM8, CR2, FES, FGR, JCHAIN, TARM1
Chondroitin Sulfotransferase Activity (GO:0034481): CHST11, CHST12, CHST13, CHST3, CHST7, CHST9, UST
Histone H4R3 Methyltransferase Activity (GO:0044020): PRMT1, PRMT3, PRMT5, PRMT6, PRMT7
Estrogen 16-Alpha-Hydroxylase Activity (GO:0101020): CYP1A1, CYP1A2, CYP1B1, CYP2C8, CYP3A4, CYP3A43, CYP3A5, CYP3A7
Estrogen 2-Hydroxylase Activity (GO:0101021): CYP1A1, CYP1A2, CYP2B6, CYP3A4, CYP3A7
Calcium, Potassium:Sodium Antiporter Activity (GO:0008273): SLC24A1, SLC24A2, SLC24A3, SLC24A4, SLC24A5
Histone H2AX Kinase Activity (GO:0141003): ATM, ATR, BAZ1B, PRKDC, VRK1
L-amino-acid N-acetyltransferase Activity (GO:0140085): ATAT1, EP300, GLYATL1, GLYATL1B, KAT2B, NAGS, NAT8, ASPNAT
Phosphatidylethanolamine Flippase Activity (GO:0090555): ABCA4, ABCB1, ATP11A, ATP11C, ATP8A2
Phosphatidylserine Flippase Activity (GO:0140346): ATP11A, ATP11C, ATP8A1, ATP8A2, ATP8B1
Corticotropin-releasing Hormone Receptor Binding (GO:0051429): CRH, GNAO1, GNAS, UCN, UCN2, UCN3
Sterol Sensor Activity (GO:0032935): DCTN1, OSBPL1A, RAB7A, RILP, SLC38A9
Histone H2B Deubiquitinase Activity (GO:0140936): USP22, USP3, USP36, USP49, USP7
Ferric Iron Binding (GO:0008199): ACP5, FTH1, FTHL17, FTL, FTMT, FXN, MIOX
Ferroxidase Activity (GO:0004322): CP, FTH1, FTMT, FXN, HEPH, HEPHL1
Fibroblast Growth Factor Receptor Activity (GO:0005007): FGFR1, FGFR2, FGFR3, FGFR4, FGFRL1
Cyclase Activator Activity (GO:0010853): CALM1, CALM2, CALM3, GNAS, GUCA2A, GUCA2B, RAF1
Nerve Growth Factor Binding (GO:0048406): FURIN, NGFR, NTRK1, PCSK6, SORT1
Olfactory Receptor Binding (GO:0031849): REEP1, RTP1, RTP2, RTP3, RTP4, RTP5
Fructose Binding (GO:0070061): ALDOA, ALDOB, CLEC4G, KHK, PFKL, PFKM, SLC2A5
Fucose Binding (GO:0042806): ACR, ASGR1, ASGR2, CLEC10A, CLEC17A, COLEC11, FUOM, SELP
G Protein-Coupled Acetylcholine Receptor Activity (GO:0016907): CHRM1, CHRM2, CHRM3, CHRM4, CHRM5
Epoxide Hydrolase Activity (GO:0004301): ALOX12, EPHX1, EPHX2, EPHX3, LTA4H, RNPEP
G Protein-Coupled Glutamate Receptor Activity (GO:0098988): GRIK3, GRM1, GRM4, GRM5, GRM6
Galactosidase Activity (GO:0015925): GBA3, GLA, GLB1, GLB1L, GLB1L2, GLB1L3, MYORG, NAGA
G-quadruplex RNA Binding (GO:0002151): AFF2, DHX30, DHX36, FMR1, GRSF1, LIN28A, MCRS1, XRN1
Dipeptidyl-peptidase Activity (GO:0008239): DPP10, DPP3, DPP4, DPP6, DPP8, DPP9, FAP, NAALAD2
TFIID-class Transcription Factor Complex Binding (GO:0001094): AHR, EDF1, FBL, NOP58, TP53, ZNHIT6
TRNA-specific Adenosine Deaminase Activity (GO:0008251): ADAD1, ADAD2, ADAR, ADARB1, ADARB2, ADAT1, ADAT2
Interleukin-1 Receptor Activity (GO:0004908): IL1R1, IL1R2, IL1RAP, IL1RAPL2, IL36R
Oxidoreductase Act, Another Compound as One Donor, and Incorp of One Atom of Oxygen (GO:0016716): CH25H, CYP27A1, DEGS2, FA2H, FAXDC2, MSMO1, TYR, TYRP1
G Protein-Coupled Opioid Receptor Activity (GO:0004985): MRGPRX2, NPBWR1, NPBWR2, OPRD1, OPRK1, OPRL1, OPRM1
ATP-activated Inward Rectifier Potassium Channel Activity (GO:0015272): ABCC8, ABCC9, KCNJ10, KCNJ11, KCNJ8
Gap Junction Channel Activity Involved in Cardiac Conduction Electrical Coupling (GO:0086075): GJA1, GJA5, GJC1, GJC3, GJD3
